Glyceraldehyde-3-phosphate dehydrogenase deficiency
Homo sapiens, Enrichr library Rare Diseases GeneRIF Gene Lists

Set type: genes associated with a disease
Resource: https://www.ncbi.nlm.nih.gov/gene/about-generif

Genes (25):
BECN1 BRCA1 CBS CX3CR1 DYSF EGF FLAD1 GAPDH GAPDHS HTT MAP1LC3A P2RY1 P2RY11 P2RY2 P2RY4 P2RY6 PLAU PNPLA2 PPARG SIRT1 SLC6A10P SLC6A8 TGFB1 TNFRSF9 TPI1
